Phospholipase A2 domain
Homo sapiens, Harmonizome dataset InterPro Predicted Protein Domain Annotations

Link: https://www.ebi.ac.uk/interpro/entry/IPR016090
Set type: protein domain
Association: protein-protein domain associations by sequence similarity to domain signatures
Measurement: association by computational motif search

Genes (12):
- OC90 (otoconin 90)
- PLA2G10 (phospholipase A2 group X)
- PLA2G12A (phospholipase A2 group XIIA)
- PLA2G12B (phospholipase A2 group XIIB)
- PLA2G1B (phospholipase A2 group IB)
- PLA2G2A (phospholipase A2 group IIA)
- PLA2G2D (phospholipase A2 group IID)
- PLA2G2E (phospholipase A2 group IIE)
- PLA2G2F (phospholipase A2 group IIF)
- PLA2G3 (phospholipase A2 group III)
- PLA2G5 (phospholipase A2 group V)
- PROCA1 (protein interacting with cyclin A1)
